# MP:0000091 short premaxilla

Organism: Mus musculus
Source: Enrichr library MGI Mammalian Phenotype 2017
Set type: genes associated with a phenotype

Genes (12):
Zic5, Prickle1, Tcof1, Brd4, Arid5b, Fgf9, Hras, Zeb1, Phex, Tiparp, Crebbp, Schip1
